Organism: Homo sapiens
Source: Harmonizome dataset HMDB Metabolites of Enzymes
Set type: metabolite
Association: protein-metabolite associations by manual literature curation
Measurement: association by literature curation

Genes (9):
- ABCB11 (ATP binding cassette subfamily B member 11)
- ABCC3 (ATP binding cassette subfamily C member 3)
- FABP6 (fatty acid binding protein 6)
- SLC10A1 (solute carrier family 10 member 1)
- SLC10A2 (solute carrier family 10 member 2)
- SLCO1A2 (solute carrier organic anion transporter family member 1A2)
- SLCO1B1 (solute carrier organic anion transporter family member 1B1)
- SLCO1B3 (solute carrier organic anion transporter family member 1B3)
- SLCO4A1 (solute carrier organic anion transporter family member 4A1)

Gene list: 7a-Hydroxy-3-oxo-5b-cholanoic acid
Link: http://www.hmdb.ca/metabolites/HMDB00503
